Relations of Homo sapiens TP53TG3E in curated interaction databases, through Pathway Commons

TP53TG3E interacts with LRRK2 (IntAct) [PMID 24947832].